Gene group: Abcc atp-binding cassette transporter subfamily (ABCC)
Species: Drosophila melanogaster
Database: FlyBase gene groups
Identifier: FBgg0000548
Parent terms: subgroup of Atp-binding cassette transporters (ABC-T)

Members (14):
Cftr, CG10505, CG11898, CG31792, CG31793, CG7627, CG7806, CG9270, l(2)03659, MRP, Mrp4, Mrp5, rdog, Sur
